Organism: Homo sapiens
Source: DisGeNET, curated associations
Class: Injury or Poisoning

Associated genes (22):
- KCNE1 (potassium voltage-gated channel subfamily E regulatory subunit 1): score 0.31; CTD; 1 papers
- KCNQ1 (potassium voltage-gated channel subfamily Q member 1): score 0.31; CTD; 1 papers
- KCNQ4 (potassium voltage-gated channel subfamily Q member 4): score 0.31; CTD; 1 papers
- OGG1 (8-oxoguanine DNA glycosylase): score 0.30; CTD; 1 papers
- TAOK1 (TAO kinase 1): score 0.30; CTD; 1 papers
- MIR107 (microRNA 107): score 0.30; CTD; 1 papers
- MIR10A (microRNA 10a): score 0.30; CTD; 1 papers
- MIR130B (microRNA 130b): score 0.30; CTD; 1 papers
- MIR183 (microRNA 183): score 0.30; CTD; 1 papers
- MIR186 (microRNA 186): score 0.30; CTD; 1 papers
- MIR200C (microRNA 200c): score 0.30; CTD; 1 papers
- MIR30D (microRNA 30d): score 0.30; CTD; 1 papers
- MIR30E (microRNA 30e): score 0.30; CTD; 1 papers
- MIR99B (microRNA 99b): score 0.30; CTD; 1 papers
- MIR325 (microRNA 325): score 0.30; CTD; 1 papers
- MIR331 (microRNA 331): score 0.30; CTD; 1 papers
- MIR339 (microRNA 339): score 0.30; CTD; 1 papers
- MIR381 (microRNA 381): score 0.30; CTD; 1 papers
- MIR429 (microRNA 429): score 0.30; CTD; 1 papers
- MIR146B (microRNA 146b): score 0.30; CTD; 1 papers
- MIR532 (microRNA 532): score 0.30; CTD; 1 papers
- MIR190B (microRNA 190b): score 0.30; CTD; 1 papers

Disease: Noise-induced hearing loss
UMLS: C0018781
